# primary autosomal recessive microcephaly 31

Organism: Rattus norvegicus
Source: Alliance of Genome Resources disease annotations
Evidence codes: IEA electronic annotation

A primary autosomal recessive microcephaly that is characterized by progressive small head circumference and poor overall postnatal growth and that has material basis in homozygous mutation in the CDK4 gene on chromosome 12q14.

Associated genes (1):
- Cdk4 (cyclin-dependent kinase 4): implicated via orthology, IEA based on CDK4 (Hsa)

Identifier: DOID:0051074
Synonyms: MCPH31
Parent terms: is a autosomal recessive primary microcephaly
